Transcription factor: NAC028 (AT1G65910) (part 3 of 3)
Species: Arabidopsis thaliana
Database: AGRIS AtRegNet

DAP-seq targets, PMID 27203113, continued:
AT5G40690, AT5G40720, AT5G40830, AT5G40880, AT5G41060, AT5G41110, AT5G41250, AT5G41300, AT5G41310, AT5G41390, AT5G41490, AT5G41530, AT5G41540, AT5G41620, AT5G41685, AT5G41730, AT5G41740, AT5G41765, AT5G41780, AT5G41800, AT5G42010, AT5G42050, AT5G42053, AT5G42120, AT5G42203,
AT5G42410, AT5G42430, AT5G42490, AT5G42505, AT5G42591, AT5G42660, AT5G42680, AT5G42690, AT5G42850, AT5G42950, AT5G43020, AT5G43120, AT5G43175, AT5G43211, AT5G43390, AT5G43403, AT5G43420, AT5G43450, AT5G43455, AT5G43520, AT5G43535, AT5G43590, AT5G43770, AT5G44040, AT5G44080,
AT5G44300, AT5G44310, AT5G44345, AT5G44360, AT5G44375, AT5G44380, AT5G44390, AT5G44400, AT5G44410, AT5G44416, AT5G44417, AT5G44418, AT5G44440, AT5G44540, AT5G44550, AT5G44660, AT5G44680, AT5G44690, AT5G44760, AT5G44820, AT5G44894, AT5G44950, AT5G44960, AT5G44990, AT5G45085,
AT5G45120, AT5G45190, AT5G45200, AT5G45210, AT5G45230, AT5G45240, AT5G45275, AT5G45276, AT5G45280, AT5G45320, AT5G45840, AT5G45850, AT5G45990, AT5G46040, AT5G46105, AT5G46170, AT5G46200, AT5G46270, AT5G46310, AT5G46460, AT5G46490, AT5G46510, AT5G46530, AT5G46560, AT5G46640,
AT5G46710, AT5G46910, AT5G46915, AT5G47060, AT5G47070, AT5G47150, AT5G47225, AT5G47360, AT5G47435, AT5G47460, AT5G47510, AT5G47530, AT5G47590, AT5G47620, AT5G47818, AT5G47900, AT5G47950, AT5G48060, AT5G48130, AT5G48370, AT5G48385, AT5G48500, AT5G48510, AT5G48550, AT5G48570,
AT5G48650, AT5G48690, AT5G48710, AT5G48730, AT5G48740, AT5G48900, AT5G48940, AT5G49120, AT5G49280, AT5G49301, AT5G49320, AT5G49350, AT5G49420, AT5G49470, AT5G49610, AT5G49640, AT5G49665, AT5G49760, AT5G49770, AT5G49780, AT5G49790, AT5G49900, AT5G49920, AT5G50000, AT5G50150,
AT5G50170, AT5G50175, AT5G50190, AT5G50230, AT5G50290, AT5G50315, AT5G50450, AT5G50840, AT5G51105, AT5G51110, AT5G51180, AT5G51195, AT5G51260, AT5G51320, AT5G51360, AT5G51420, AT5G51530, AT5G51540, AT5G51840, AT5G51920, AT5G51930, AT5G52050, AT5G52055, AT5G52270, AT5G52410,
AT5G52420, AT5G52450, AT5G52480, AT5G52490, AT5G52530, AT5G52690, AT5G52780, AT5G52850, AT5G52880, AT5G52882, AT5G52901, AT5G53010, AT5G53030, AT5G53240, AT5G53260, AT5G53420, AT5G53451, AT5G53490, AT5G53570, AT5G53635, AT5G53680, AT5G53700, AT5G53710, AT5G53770, AT5G53780,
AT5G53830, AT5G53960, AT5G54010, AT5G54045, AT5G54090, AT5G54130, AT5G54145, AT5G54148, AT5G54165, AT5G54210, AT5G54240, AT5G54365, AT5G54370, AT5G54375, AT5G54400, AT5G54450, AT5G54480, AT5G54560, AT5G54585, AT5G54710, AT5G54820, AT5G54930, AT5G54950, AT5G54990, AT5G55056,
AT5G55150, AT5G55330, AT5G55350, AT5G55400, AT5G55420, AT5G55440, AT5G55450, AT5G55510, AT5G55520, AT5G55640, AT5G55650, AT5G55900, AT5G55950, AT5G55980, AT5G56040, AT5G56050, AT5G56200, AT5G56310, AT5G56370, AT5G56390, AT5G56400, AT5G56452, AT5G56460, AT5G56520, AT5G56544,
AT5G56560, AT5G56570, AT5G56690, AT5G56810, AT5G56830, AT5G56850, AT5G56880, AT5G56975, AT5G56980, AT5G56990, AT5G57040, AT5G57070, AT5G57080, AT5G57100, AT5G57210, AT5G57270, AT5G57345, AT5G57391, AT5G57460, AT5G57580, AT5G57670, AT5G57700, AT5G57760, AT5G57770, AT5G57820,
AT5G57830, AT5G57887, AT5G57960, AT5G58330, AT5G58410, AT5G58412, AT5G58450, AT5G58640, AT5G58660, AT5G58750, AT5G58784, AT5G58830, AT5G58840, AT5G58980, AT5G59000, AT5G59050, AT5G59070, AT5G59100, AT5G59110, AT5G59130, AT5G59190, AT5G59240, AT5G59305, AT5G59385, AT5G59490,
AT5G59530, AT5G59540, AT5G59600, AT5G59690, AT5G60010, AT5G60060, AT5G60070, AT5G60080, AT5G60090, AT5G60160, AT5G60190, AT5G60310, AT5G60350, AT5G60520, AT5G60530, AT5G60680, AT5G60710, AT5G60720, AT5G61090, AT5G61110, AT5G61120, AT5G61260, AT5G61280, AT5G61290, AT5G61350,
AT5G61360, AT5G61390, AT5G61510, AT5G61560, AT5G61570, AT5G61620, AT5G61670, AT5G61710, AT5G61720, AT5G61750, AT5G61890, AT5G61950, AT5G62065, AT5G62140, AT5G62150, AT5G62240, AT5G62570, AT5G62627, AT5G62720, AT5G62730, AT5G62750, AT5G62820, AT5G62840, AT5G62860, AT5G62865,
AT5G62890, AT5G62900, AT5G62970, AT5G63085, AT5G63087, AT5G63410, AT5G63630, AT5G63690, AT5G63710, AT5G63820, AT5G63900, AT5G64190, AT5G64230, AT5G64250, AT5G64341, AT5G64342, AT5G64343, AT5G64450, AT5G64490, AT5G64650, AT5G64790, AT5G65030, AT5G65130, AT5G65305, AT5G65500,
AT5G65660, AT5G65840, AT5G65880, AT5G65920, AT5G65950, AT5G65990, AT5G66050, AT5G66070, AT5G66080, AT5G66260, AT5G66440, AT5G66658, AT5G66670, AT5G66790, AT5G67040, AT5G67090, AT5G67200, AT5G67385, AT5G67411, AT5G67460, AT5G67540, AT5G67550, AT5G67640, AT5MAT, AtATG18a,
ATAUX2-11, ATBET12, ATBETAFRUCT4, ATBFRUCT1, AtCDC48B, ATCHR12, ATCHX1, ATCHX13, ATCHX5, ATCSLA15, ATDUF1, ATG2, ATG6, ATG8H, ATI1, ATI2, AtIPCS1, ATJ1, ATK3, ATKRS-1, ATL1F, ATL43, ATL5, ATL63, ATL8,
ATLIG4, ATM, ATM1, ATMYC1, ATPC1, ATPMEPCRC, ATPMEPCRD, ATPP2-B3, ATPXG2, ATRER1C1, ATRX, ATSAC1B, ATSYP24, ATTPPA, ATXR6, AUR3, AUX1, AXS2, AZG2, B120, BAG1, BAG2, BAK1, BAM3, BAM6,
BAN, BAP2, BAS, BASL, BASS2, BAT1, BAT5, BBX10, BBX12, BBX16, BBX21, BBX30, BBX9, BCA3, BCAT-1, BCAT-2, BCAT7, BCDH BETA1, BCS1, BEE1, BEE2, BEH1, BEL1, BG3, BGAL1,
BGAL10, BGAL12, BGAL14, BGAL15, BGAL4, BGAL8, BGL2, BGLU10, BGLU15, BGLU16, BGLU2, BGLU29, BGLU3, BGLU41, BGLU42, BGLU46, BGLU47, BGLU5, BGLU7, bHLH071, BHLH100, BHLH101, bHLH38, bHLH39, BIGYIN,
BIM2, BIO1, BIP3, BIR6, BLH11, BLH3, BLH4, BLH5, BLH8, BLOS1, BLT, BME3, BMY2, BOA, BOP1, BOR5, BPC6, BPM1, BPS3, BR6OX1, BR6OX2, BRG1, BRH1, BRL2, BSK11,
BSK2, BSK6, BST1, BSU1, BT1, BT4, BTS, BXL2, BZIP24, BZIP28, bZIP3, bZIP42, bZIP43, BZIP49, bZIP52, bZIP75, BZO1, C/VIF1, C2, C4H, CA2, CAB1, CAB2, CAD1, CAD5,
CAD9, CAF1a, CalS7, CAM3, CAMS1, CAN, Cand6, Cand8, CAP1, CASP2, CASP5, CAT4, CAT9, CAX1, CAX4, CAX5, CAX6, CAX7, CB5-C, CB5-E, CBL2, CBL3, CBL6, CBL7, CBL9,
CCD7, CCD8, CcdA, CCL, CCP2, CCP3, CCR1, CCR2, CCR3, CCR4, CCT1, CDC25, cdc2cAt, CDEF1, CDG1, CDKC;1, CDKE;1, CDPMEK, CDR1, CDS5, CEJ1, CEL3, CEN2, CEP1, CER2,
CER7, CERK1, CESA10, CESA4, CESA5, CESA6, CESA9, CFM3A, CHAT, ChiC, CHIL, CHLI1, CHLM, chr31, CHX10, CHX11, CHX12, CHX14, CHX15, CHX16, CHX17, CHX2, CHX20, CHX25, CHX27,
chx28, CHX3, CHX6A, CHX9, CID10, CID3, CIL, CIP1, CIP4.1, CIP8, CIPK13, CIPK17, CIPK18, CIPK19, CIPK20, CIPK21, CIPK22, CIPK23, CIPK4, CKA1, CKI1, CKX7, CLC-A, CLC2, CLE1,
CLE10, CLE11, CLE16, CLE26, CLE9, CLF, CLH2, CLL1, CLPP4, CLPS3, CLPS5, CML30, CMPG1, CMT3, CNGC13, CNGC15, CNGC16, CNGC18, CNGC19, CNGC7, CNGC8, COB, COBL10, COBL11, COBL2,
COBL5, COL9, COPT3, COPT5, COW1, CP1, CP31B, CPB, CPK14, CPK16, CPK17, CPK18, CPK19, CPK20, CPK25, CPK26, CPK29, CPK31, CPK5, CPL1, CPL5, CPR5, cPT4, cPT5, cPT9,
CR88, CRCK2, CRD1, CRF10, CRF11, CRF4, CRF7, CRF9, CRK10, CRK12, CRK13, CRK16, CRK18, CRK2, CRK23, CRK24, CRK25, CRK27, CRK3, CRK31, CRK32, CRK36, CRK37, CRK38, CRK41,
CRK42, CRK5, CRK8, CRL, CRP4, CRR28, CRR41, CSD2, CSI1, CSLA01, CSLA07, CSLB01, CSLB02, CSLB04, CSLB06, CSLC04, CSLD1, CSLD6, CSLE1, CSLG1, CSLG2, CSY1, CTF2B, CTL2, CuAO1,
CW7, cwINV4, CWINV5, cwINV6, CXE18, CXIP1, CYC1BAT, CYCA3;3, CYCB1;4, CYCD1;1, CYCD7;1, CYCH;1, CYCP4;1, CYCP4;3, CYP38, CYP702A1, CYP702A2, CYP702A3, CYP704B1, CYP705A1, CYP705A12, CYP705A15, CYP705A16, CYP705A2, CYP705A20,
CYP705A24, CYP705A4, CYP705A8, CYP705A9, CYP707A1, CYP707A3, CYP707A4, CYP708A1, CYP708A3, CYP709B1, CYP709B2, CYP709B3, CYP710A1, CYP710A2, CYP710A3, CYP711A1, CYP712A2, CYP714A2, CYP718, CYP71A25, CYP71B10, CYP71B11, CYP71B14, CYP71B16, CYP71B18,
CYP71B21, CYP71B23, CYP71B24, CYP71B25, CYP71B26, CYP71B27, CYP71B29, CYP71B32, CYP71B33, CYP71B34, CYP71B36, CYP71B37, CYP71B38, CYP71B4, CYP71B5, CYP71B7, CYP71B8, CYP71B9, CYP735A1, CYP735A2, CYP76C1, CYP76C2, CYP76C3, CYP76C4, CYP76C5,
CYP76C6, CYP76G1, CYP78A10, CYP78A5, CYP78A9, CYP79C1, CYP81D11, CYP81D2, CYP81D3, CYP81D4, CYP81D5, CYP81D6, CYP81D8, CYP81G1, CYP82C2, CYP82C4, CYP83A1, CYP83B1, CYP86A1, CYP86A2, CYP86A4, CYP86B1, CYP86C1, CYP86C2, CYP86C3,
CYP86C4, CYP87A2, CYP88A3, CYP89A3, CYP89A9, CYP94B1, CYP94B2, CYP94B3, CYP94C1, CYP94D1, CYP96A1, CYP96A10, CYP96A11, CYP96A14P, CYP96A15, CYP96A2, CYP96A3, CYP96A4, CYP96A5, CYP96A7, CYP98A3, CYP98A9, CYSA, CYSB, D27,
D2HGDH, DAA1, DAR2, DAR3, DAU1, DAZ2, DBR1, DCL3, DCP1, DEG3, DG1, DGK1, DGK4, DGK6, DGL, DGR1, DIM1A, DIN9, DIR6, DIS1, DIS2, DJ1A, DLAH, DML1, DML2,
DML3, DMS11, DOF2, DOF6, DOR, DOX1, DPA4, DREB19, DREB2C, DRH1, DRP4A, DRP4D, DSEL, DTA2, DUF2, DUF7, DUO3, DUR, E13L3, EBS1, EBS3, EC1.2, EC1.3, EC1.4, ECA2,
EDA12, EDA18, EDA25, EDA35, EDA36, EDA41, EDA5, EDA6, EDD1, EDF3, EDM2, EDS5, EGL3, EGY1, EICBP.B, EIF4A1, EIF4E, eIF6B, EIL2, EIN2, ELF4-L1, ELF5A-1, ELF5A-3, ELF7, ELF8,
ELIP1, ELP, ELP1, emb1138, EMB1290, emb1381, EMB1467, emb2076, emb2204, EMB2271, emb2386, emb2410, EMB2423, emb2444, emb2731, emb2734, EMB2756, EMB2758, EMB3123, EMB3143, EMS1, ENA, ENDO5, ENODL1, ENODL18,
ENODL20, ENODL4, ENODL9, EP1, EPR1, ERCC1, ERD1, ERD14, ERD2, ERD3, ERD6, ERF104, ERF2, ERF3, ERF8, ERF9, ERH3, ERL1, ERL2, Erv1, ESK1, ESL1, ESM1, ESP, ETC1,
ETG1, ETP2, ETR2, ETT, EXL2, EXL3, EXL6, EXL7, EXLA1, EXLA3, EXO70A2, EXO70A3, EXO70B2, EXO70D3, EXO70H1, EXO70H3, EXPA10, EXPA11, EXPA12, EXPA15, EXPA17, EXPA9, EXPB2, EXT13, EYA,
FAB1B, FACT, FAD2, FAD3, FAF1, FAF2, FAF3, FAH1, FAR4, FAR5, FAR6, FAR8, FBA2, FBD1, FBH4, FBW2, FD1, FDM3, FER3, FEZ, FH3, FH4, FHY1, FKBP13, FKBP53,
FLA11, FLA12, FLA2, FLA21, FLA7, FLP1, FLS2, FLS3, FLS5, FMO GS-OX3, FRA1, FRB1, FRD3, FRO1, FRO2, FRO3, FRO5, FRO7, FRO8, FRS10, FRS6, FRUCT5, FTIP1, FTSH6, FUM2,
FUR1, FUS3, FUT4, FYPP1, G18F, G2484-1, G3Pp1, G3Pp2, G3Pp3, G3Pp4, GA1, GA20OX1, GA20OX2, GA2OX4, GA2OX8, GAD5, GAE4, GAE6, GALS1, GALS3, GAMMA-TIP, GAMMA-VPE, GASA2, GATA20, GATA23,
GATA27, GATB, GATL10, GATL3, GATL5, GATL7, GAUT2, GBF3, GCL2, GCT, GDC1, GDH1, GDI, GDI1, GDPD3, GEA6, GER1, GEX1, GGPS2, GGPS4, GGT2, GGT3, GH3.3, GH3.4, GH9B11,
GH9B12, GH9B13, GH9B16, GH9B18, GH9B5, GH9C2, GH9C3, GHR1, GHS1, GIK, GILT, GIP1, GK-1, GL3, GlcNAc1pUT1, GLIP3, GLIP6, GLL22, GLN1.3, GLN1;4, GLP10, GLP4, GLR1.1, GLR1.3, GLR2.3,
GLR2.7, GLR2.8, GLR2.9, GLTP1, GLU1, GLU2, GLX2-4, GLYI8, GMI1, GNA1, GOA, GolS1, GORK, GPAT1, GPAT4, GPAT5, GPAT6, GPAT7, GPAT8, GPX8, GRF7, GRF8, GRP2B, GRP5, GRXS13,
GSL09, GSO1, GSO2, GSR2, GSTF12, GSTF4, GSTU14, GSTU2, GSTU20, GSTU22, GSTU23, GSTU25, GSTU4, GT13, GT2, GT72B1, GTL1, GulLO3, GulLO7, GUS1, GUT15, GXM2, GXM3, HA4, HA6,
HA7, HA8, HA9, HAI1, HAM1, HAOX1, HAT2, HB-7, HB-8, HB16, HB2, HB21, HB24, HB25, HB27, HBI1, HBT, HCA2, HCC1, HCD1, HCEF1, HCF106, HCF173, HCF244, HDA18,
HDA2, HDG1, HDG11, HDG4, HDG7, HEMA1, HEMA2, HEMA3, hemf2, HEN1, HHP1, HINT3, HIPL2, HIR1, HIR2, HKL3, HKT1, HLS1, HMA2, HMA3, HMG1, HMGS, HMT-1, HO3, HO4,
HOG1, HOL2, HOL3, HOS3-1, HR4, HRB1, HS1, HSBP, HSD2, HSD5, HSF4, HSFA6A, HSFA9, HSFB4, HSL1, HSP70, HSP90.1, HSP93-III, HT1, HTA6, HTA7, HTH, HVA22B, HVA22G, HVA22J,
HXK3, IAA1, IAA10, IAA14, IAA18, IAA19, IAA2, IAA29, IAA30, IAA31, IAA33, IAA9, IAGLU, IBR1, IBR5, ICK1, ICK5, ICME-LIKE2, IDA, IDD14, IDD16, IDD2, IDD4, IDD5, IDL3,
IGMT1, IGMT4, IGMT5, IKU2, ILL5, ILR2, IMPA-2, IMPA-5, IMPA-8, IMS1, INO80, INP1, IOS1, iPGAM2, IPT7, IQD13, iqd15, iqd17, IQD19, IQD26, IQD3, IQD30, iqd32, Iqd4, IRE1-1,
IRX1, IRX12, IRX3, IRX9, ISU2, J20, JAC1, JAG, JAL23, JAL31, JAL34, JAZ7, JLO, JP630, KAC1, KAC2, KAI2, KAK, KAS III, KAT3, KAT5, KCR2, KCS1, KCS18, KCS19,
KCS5, KCS6, KCS8, KEU, KICP-02, KINESIN-13A, KLCR1, KLCR2, KMS2, KNAT1, KNAT4, KNU, KOR2, KPL, KRP6, KT1, KT2/3, KT5, KUP5, LAC12, LAC16, LAC17, LAC5, LAC7, LACS2,
LAF1, LAG13, LARP1a, LARP6c, LAS, LATE, LBD10, LBD13, LBD15, LBD16, LBD27, LBD37, LBD38, LBD7, LCR11, LCR2, LCR31, LCR49, LCR54, LCR55, LCR56, LCR6, LCR66, LCR76, LCV3,
LEA14, LEC2, LECRKA4.1, LECRKA4.2, LEJ1, LHCA4, LHCB2.3, LHT2, LigB, LINC3, LLG1, LOG3, LOG4, LOG5, LOG8, LON3, LOV1, LOX1, LOX3, LOX4, LOX5, LOX6, LPLAT2, LPP4, LPR2,
LpxB, LQY1, LRL3, LRR XI-23, LRX1, LSH4, LTI65, LTI78, LTL1, LTP12, LTP6, LUL2, LUP1, LUP5, LUT2, LYK2, LYK4, MAA3, MAC5C, MAKR4, MAKR6, MAP18, MAP2B, MAP65-8, MAP65-9,
MAP70-5, MAPKKK15, MAPKKK17, MAPKKK20, MBD1, MBD3, MBD7, MBD9, MBF1C, MC5, MC6, MC8, MC9, MCA2, MDHAR, MDO1, MDP40, MEA, MEB1, MEB2, MEE14, MEE16, MEE20, MEE27, MEE32,
MEE34, MEE45, MEE55, MEE66, MEE8, MEF18, MEI1, MEMB12, MES10, MES11, MES17, MES9, MET1, MGL, MGP4, MIF3, MIOX2, MIOX4, MIOX5, MIPS1, MIPS2, MIR156h, MIR164c, MIR165b, MIR167c,
MIR168a, MIR169b, MIR172d, MIR173, MIR397a, MIR399c, MIR406, MIR416, MIR776, MIR822, MIR823, MIR837, MIR858a, MIR863, MIR866, MIR868, MKK10, MKK5, MKK7, MKK8, MLO13, MLO14, MLO15, MLO6, MLO9,
MLP168, MO1, MOP10, MORF6, MPK1, MPK20, MPK5, MPL1, MRH1, MRH6, MRLK, MRN1, MS2, MSL3, MSL4, MSL5, MSL6, MSL9, MSRB5, MSRB7, MSS3, MTO2, MTPA1, MUM2, MYA1,
MYB101, MYB107, MYB112, MYB119, MYB120, MYB15, MYB16, MYB17, MYB19, MYB26, MYB28, MYB29, MYB30, MYB31, MYB33, MYB36, MYB39, MYB40, MYB46, MYB49, MYB5, MYB50, MYB52, MYB55, MYB6,
MYB61, MYB64, MYB7, MYB70, MYB72, MYB74, MYB76, MYB78, MYB79, MYB80, MYB83, MYB92, MYB96, MYB97, MYB98, MYR1, NAC005, NAC006, NAC007, NAC010, NAC016, NAC023, NAC036, NAC041, NAC042,
NAC045, NAC047, NAC048, NAC050, NAC052, NAC053, NAC057, NAC058, NAC064, NAC069, NAC073, NAC075, NAC077, NAC083, NAC084, NAC085, NAC086, NAC090, NAC094, NAC095, NAC097, NAC100, NAC3, NAC6, NADP-ME3,
NAKR1, NAKR3, NANA, NAP, NAP12, NAP1;4, NAP7, NAT7, NBP35, NCED2, NCED4, NCED6, NCED9, NDA2, NDB1, NDB3, NDF5, NdhT, NDP1, NEF1, NEK3, NEK6, Nek7, NET1B, NET1C,
NET2C, NF-YA7, NF-YA8, NF-YB8, NFS1, NHL1, NHL25, NHX6, NIA1, NIK2, NIMIN1, NIP3;1, NIP5;1, NIT2, NIT3, NLA, NOV, NOXY38, NP1, NPC3, NPH3, NPQ4, NPY3, NPY4, NPY5,
NRAMP6, NRPC1, NRS/ER, NRT1.1, NRT1.6, NRT1.8, NRT2.3, NSH3, NSH4, NSH5, NTL, NTL8, NTMC2T6.2, NTRC, NUC, NUDT10, NYC1, OBE2, OBP1, OBP2, OBP3, OBP4, OCT1, OCT3, OCT5,
OCT6, OFP1, OFP10, OFP14, OFP17, OFP2, OFP3, OFP4, OFP7, OFP9, OHP, OPR2, OPT5, OPT6, OPT8, OPT9, ORC4, ORC5, ORP1A, ORP1D, ORP3C, ORP4A, OTP85, OTP87, OVA6,
OZF2, p24delta5, PA2, PAB1, PAB3, PAC, PAC1, PAD3, PAD4, PAE1, PAL1, PAL3, PAL4, PANC, PAO5, PAP1, PAP13, PAP14, PAP15, PAP22, PAP25, PAP26, PAP28, PAP6, PAP7,
PAP85, PAPS3, PAR1, PARG2, PAS2, PATL1, PBB2, PBD1, PBP1, PCFS4, PDAT, PDC3, pde194, PDE247, PDE345, PDF1.2c, PDF1.5, PDF2, PDH-E1 ALPHA, PDK1, PDLP2, PDLP4, PDLP7, PEN2, PER64,
PERK11, PERK14, PERK5, PERK7, PES2, PETC, PEX11C, PEX11D, PEX5, PFA-DSP2, PFA-DSP3, PGL1, PGP10, PGR5, PGR7, PGSIP1, PGSIP3, PGSIP4, PHB, PHB4, PHB5, PHE1, PHO1, PHO1;H1, PHOS32,
PHOT1, Phox3, PHT1;4, PHT1;6, PHT1;7, PHT2;1, PHT3;2, PHT4;1, PHYA, PHYLLO, PI, PI4K GAMMA 1, PIA1, PIF4, PIF7, PIFI, PIL6, PIN4, PIN8, PIP1;5, PIP5K9, PIR121, PIRL2, PKR2, PKS1,
PKS2, PKT4, PLA2-ALPHA, PLA2-GAMMA, PLC1, PLC2, PLC4, PLDALPHA3, PLDBETA2, PLDEPSILON, PLDGAMMA3, PLDP2, PLIM2c, PLL2, PLL3, PLL4, PLL5, PLP1, PLP4, PLP5, PLR1, PLT2, PMAT1, PMAT2, PMDH1,
PME5, PME61, PMEPCRF, PMI1, PMSR4, PMT1, PMT2, PMT6, PMZ, PNG1, PnsB1, PnsB2, PnsB5, PnsL1, POK2, POLGAMMA1, PORA, PORB, PP2-A1, PP2-A11, PP2-A12, PP2-A13, PP2-A8, PP2-B15, PP2-B2,
PP2-B5, PP2C5, PP2CG1, PPa3, PPa5, PPC4, PPDK, PR5, PRA1.B2, PRA1.F1, PRA1.G2, PRA8, PREP1, PRK3, PRK5, PRK6, PRL1, PRMT10, PRN, ProT3, PRR1, PRT1, PRX52, PRXR1, PSAD-1,
PSAG, PSAH-1, PSAH2, PSAT, PSB28, PSBO1, PSBO2, PSBP-1, PSBQ-2, PSBY, PSD2, PSD3, PSK2, PSKR2, PSY1R, PTAC13, PTAC16, PTEN1, PTF1, PTL, PTR1, PTR4, PTR5, PUB15, PUB18,
PUB19, PUB22, PUB23, PUB24, PUB25, PUB9, PUM10, PUM13, PUM14, PUM15, PUM20, PUM21, PUM22, PUM7, PUM8, PUM9, PUP1, PUP19, PUP2, PUP3, PUP6, PWD, PXY, PYD4, PYE,
PYK10, PYR1, PYRD, QWRF4, RAB28, RAB7A, RAB8C, RABB1a, RABC2A, RABG3d, RALF23, RALFL19, RALFL24, RALFL26, RALFL33, RALFL5, RAN1, RAP2.4, RAT5, RAV1, RAV2, RBCS1A, RBK1, RBL4, RBOH F,
RBOHD, RBP-DR1, RCD1, RD19, RD26, RDR1, RDUF1, REM22, RFC1, RFL1, RFR1, RGD3, RGE1, RGF6, RGL2, RGL3, RGLG2, RGP3, RGTA2, RH8, RHA3B, RHD1, RHD6, RHS12, RHS13,
RHS14, RHS18, RHS19, RIC10, RIC3, RIC4, RIC5, RING, RING1, RIP2, RIP3, RIP4, RIP5, RK2, RK3, RKD1, RKD2, RKD4, RKL1, RLK, RLK1, RLM1, RLP11, RLP12, RLP19,
RLP2, RLP20, RLP21, RLP22, RLP24, RLP3, RLP30, RLP31, RLP36, RLP43, RLP46, RLP47, RLP49, RLP5, RLP53, RLP54, RLP55, RLP7, RLP9, RMR1, ROC1, ROPGAP3, ROPGEF10, ROPGEF11, ROPGEF13,
ROPGEF2, ROPGEF4, ROPGEF6, ROPGEF8, ROPGEF9, RPB5E, RPD1, RPI2, RPK2, RPL24A, RPL34, RPM1, RPP1, RPP13, RPP27, rps15ae, RPS17, RPS4, RPS5B, RPS6, RPT5A, RR16, RR17, RR18, RR20,
RRP4, RRP41, RS2Z33, RSH3, RSH4, RSL1, RTFL1, RTFL11, RTFL15, RTFL16, RTFL18, RTFL8, RTFL9, RTL1, RTM2, RTM3, RTNLB3, RUB3, RUG1, RUG3, RUL1, RUP1, RUP2, RUXF, RVE2,
RWA1, RWA4, RWP1, RXF12, RXF26, S6K2, SAC51, SADHU3-2, SAG13, SAHH2, SAL2, SAMBA, SARD1, SAUR19, SAUR20, SAUR26, SAUR28, SAUR29, SAUR68, SAY1, SBE2.2, SBP3, SBPASE, SBT3.3, SBT4.12,
SBT4.13, SCE1, SCL14, SCL21, SCL3, SCN1, scpl10, scpl18, scpl20, scpl23, scpl28, scpl29, scpl3, scpl30, SCPL32, scpl33, SCPL34, SCPL43, SCPL45, scpl46, scpl47, SCPL7, SCRL23, SCRL27, SCRL9,
SDD1, SDG21, SDG40, SDH1-2, SDH2-3, SDIR1, SDP6, SDR1, SEC15A, SEC1B, SEC5B, SECE1, SEF, SEH1H, SEOa, SEOR1, SERAT1;1, SERAT2;1, SEX1, SFH12, SFR2, SGB1, SGR9, SHB1, SHH1,
SHL1, SHM1, SHN2, SHP1, SHR, SHT, SHV2, SHW1, SIB1, SIEL, SIG4, SIM, SIP1, SIP3, SIP4, SK13, SK15, SK16, SK21, SK42, SK5, SK6, SKIP1, SKIP16, SKIP3,
SKOR, sks11, sks12, sks14, sks15, sks16, sks17, sks4, sks8, SKU5, SLAH2, SMAP2, SMB, SMC2, SMC6A, SMG7, SMU2, SNAP33, SNC1, SNL2, SNL5, SNRK2-8, SNRK2.3, SOB3, SOB5,
SOBIR1, SOM, SON1, SOS2, SOS3, SOT16, SP1L5, SPA4, SPHK2, SPIK, SPL14, SPL15, SPL5, SPL7, SPL9, SPPL2, SPPL5, SPT, SQE2, SQE3, SQS2, SR1, SRC2, SRF4, SRF5,
SRFR1, SRO3, SRO4, SRP2, SRS2, SRS7, SS3, SSI2, SSL1, SSL2, SSP, STH, STO, STP11, STP14, STP2, STP4, STP6, STRS1, STY2, SUC5, SUC7, SUC9, SUE4, SULTR1;2,
SULTR1;3, SULTR2;1, SULTR3;5, SUMO2, SUS3, SUS4, SUS6, SUVH7, SUVH9, SVB, SVL2, SVL5, SWEET10, SWEET12, SWEET3, SWI1, SWI2, SYD, SYP112, SYP125, SYP131, SYP31, SYP43, SYP52, SYP72,
SYP73, SYTB, SYTD, SZF1, TAF11, TAPX, TAR2, TAS1C, TAS3, TAT7, TBL11, TBL19, TBL2, TBL20, TBL22, TBL25, TBL26, TBL27, TBL3, TBL33, TBL38, TBL4, TBL41, TBL43, TBL9,
TCH2, TCH4, TCP12, TCP16, TDX, TEL1, TES, TET13, TET14, TET5, TET6, TET8, TET9, TFIIB, TGA6, TGA9, TH8, THA1, THH1, THI2.1, THY-1, Tic20-IV, TIL, TIM17-1, TIM50,
TIP1;3, TIP2, TIP4;1, TIP5;1, TLP-3, TLP4, TLP5, TMN6, TOC75-I, TON1A, TOP1BETA, TOPP6, TOPP8, TOPP9, TPI, TPK1, TPPC, TPPD, TPPG, TPPH, TPPI, TPR12, TPR13, TPR14, TPS21,
TPS3, TPS4, TPX1, TPX2, TRE1, TRFL1, TRFL4, TRFL9, TRM14, TRM28, TRM3, TRM30, TRP1, TRX5, TRXF2, TSBtype2, TSD2, TT10, TT12, TT4, TT5, TTA1, TTG2, TTL1, TUB2,
TUB8, Tudor2, TXND9, TZP, U1A, U2.6, U3D, U6-29, UBC10, UBC16, UBC17, UBC30, UBC5, UBC9, UBP18, UBP5, UBP6, UBQ11, UBQ8, UCC2, UCC3, UCN, UCNL, UF3GT, UFO,
UGD2, UGE2, UGE3, UGE5, UGP2, UGT71B5, UGT71B8, UGT71C2, UGT71C4, UGT72E1, UGT73C6, UGT73C7, UGT73D1, UGT74E2, UGT74F1, UGT74F2, UGT75B1, UGT75B2, UGT76B1, UGT76C1, UGT76D1, UGT76E1, UGT76E2, UGT78D1, UGT78D3,
UGT84A3, UGT84A4, UGT84B1, UGT84B2, UGT85A7, UGT87A2, ULI3, UMAMIT13, UMAMIT14, UMAMIT20, UMAMIT22, UMAMIT25, UMAMIT28, UMAMIT34, UMAMIT4, UMAMIT41, UMAMIT8, UPI, UPL4, UPS1, UPS4, UXS3, VAG2, VDD, VEL1,
VEL2, VEP1, VHA-C3, VHA-E2, VIM1, VLN1, VLN2, VND1, VPS2.3, VPS24.2, VPS26A, VPS28-1, VPS9B, VSR1, VSR2, VSR6, VSR7, VTE5, WAG1, WAG2, WAK3, WAKL1, WAT1, WAVE2, WAVH1,
WHY1, WIH1, WIH3, WNK2, WNK9, WOX10, WOX14, WOX2, WOX4, WPP3, WRKY10, WRKY2, WRKY20, WRKY23, WRKY25, WRKY26, WRKY29, WRKY33, WRKY42, WRKY47, WRKY48, WRKY51, WRKY58, WRKY6, WRKY61,
WRKY75, WRKY9, WUS, WVD2, XBAT34, XCP2, XDH1, XERO1, XGD1, XIC, XIE, XIJ, XIP1, XLG1, XND1, XRN4, XTH10, XTH14, XTH16, XTH17, XTH18, XTH20, XTH24, XTH28, XTH33,
XTR6, XYL1, XYL4, YKT61, YLS5, YSL1, YSL2, YSL3, YUC1, YUC11, YUC2, YUC4, YUC5, YUC7, YUC8, YUC9, ZAT11, ZAT6, ZAT7, ZF14, ZF2, ZFN2, ZFP3, ZFP4, ZIP10,
ZIP3, ZIP4, ZIP9, ZPR4, ZW9
